Organism: Homo sapiens
Source: Harmonizome dataset GO Biological Process Annotations 2023
Set type: biological process
Association: gene-biological process associations from curated gene annotations
Measurement: association by literature curation

Genes (57):
- AGTR1 (angiotensin II receptor type 1)
- EEF1E1 (eukaryotic translation elongation factor 1 epsilon 1)
- SIRT1 (sirtuin 1)
- ADIPOQ (adiponectin, C1Q and collagen domain containing)
- PRKCE (protein kinase C epsilon)
- ACTN3 (actinin alpha 3)
- IFNLR1 (interferon lambda receptor 1)
- IL4 (interleukin 4)
- AKR1C3 (aldo-keto reductase family 1 member C3)
- IFNAR1 (interferon alpha and beta receptor subunit 1)
- TGFBR2 (transforming growth factor beta receptor 2)
- IL10RB (interleukin 10 receptor subunit beta)
- TP53 (tumor protein p53)
- MORC3 (MORC family CW-type zinc finger 3)
- B2M (beta-2-microglobulin)
- LIPT2 (lipoyl(octanoyl) transferase 2)
- CXCL8 (C-X-C motif chemokine ligand 8)
- SLCO1C1 (solute carrier organic anion transporter family member 1C1)
- DCXR (dicarbonyl and L-xylulose reductase)
- ZC3H12A (zinc finger CCCH-type containing 12A)
- SORD (sorbitol dehydrogenase)
- PDGFRB (platelet derived growth factor receptor beta)
- HLA-G (major histocompatibility complex, class I, G)
- CCL5 (C-C motif chemokine ligand 5)
- CHCHD2 (coiled-coil-helix-coiled-coil-helix domain containing 2)
- MT3 (metallothionein 3)
- DHRS4 (dehydrogenase/reductase 4)
- GATA3 (GATA binding protein 3)
- THBS1 (thrombospondin 1)
- ABI3 (ABI family member 3)
- CDK1 (cyclin dependent kinase 1)
- F2 (coagulation factor II, thrombin)
- HPN (hepsin)
- RIPK1 (receptor interacting serine/threonine kinase 1)
- GRB2 (growth factor receptor bound protein 2)
- AGT (angiotensinogen)
- RNF41 (ring finger protein 41)
- IFNG (interferon gamma)
- YPEL3 (yippee like 3)
- ARG2 (arginase 2)
- GADD45A (growth arrest and DNA damage inducible alpha)
- AKR1C1 (aldo-keto reductase family 1 member C1)
- CGAS (cyclic GMP-AMP synthase)
- CCNB1 (cyclin B1)
- MAPK14 (mitogen-activated protein kinase 14)
- ACOD1 (aconitate decarboxylase 1)
- MUSK (muscle associated receptor tyrosine kinase)
- PDGFB (platelet derived growth factor subunit B)
- PRELID1 (PRELI domain containing 1)
- KIR2DL4 (killer cell immunoglobulin like receptor, two Ig domains and long cytoplasmic tail 4)
- CBR1 (carbonyl reductase 1)
- ROMO1 (reactive oxygen species modulator 1)
- PID1 (phosphotyrosine interaction domain containing 1)
- ACE2 (angiotensin converting enzyme 2)
- PAX8 (paired box 8)
- GHITM (growth hormone inducible transmembrane protein)
- CDKN1A (cyclin dependent kinase inhibitor 1A)

Gene set: positive regulation of cellular metabolic process
Any process that activates or increases the frequency, rate or extent of the chemical reactions and pathways by which individual cells transform chemical substances. (Gene Ontology, GO_0031325)
Link: http://amigo.geneontology.org/amigo/term/GO_0031325
